Gene set: hsa-miR-521
Species: Homo sapiens
Database: Harmonizome dataset TargetScan Predicted Nonconserved microRNA Targets
Link: http://www.targetscan.org/cgi-bin/targetscan/vert_70/targetscan.cgi?mirg=hsa-miR-521
Set type: microRNA
Association: target gene-microRNA associations predicted using nonconserved miRNA seed sequences
Measurement: association by computational motif search

Genes (54):
ASPH GABPB1 IRAK2 PLEKHA1 NAIP ICE1 RNF152 RNGTT NTAQ1 TMEM107 RNF144B USP31 NEU3 MC2R AP4S1 KDM5D COL24A1 RPS6KB2 GRIA4 RNF121 DAZAP1 PTCH2 GGACT WIPI2 TBX5
ENOSF1 RSPO1 SLCO4C1 DST SKAP2 DNAH8 PROS1 DECR2 ANKRD50 HEBP2 MAST1 TEKT4P2 TRIB2 THAP1 PPP2R3B COL23A1 GULP1 MAFIP PCDHB13 TAFA1 MID1 UBE2E1 OSBPL3 IQSEC1 PSTPIP1
PPDPFL RASSF1 MICAL3 MYT1
